Organism: Homo sapiens
Source: ChEA3 tissue library, breast
Content: genes co-expressed with the factor in samples of this tissue

Co-expressed genes (300):
BCL2L12P1, KRT90P, OR7E99P, CYP4F12, RP11-794C22.2, RAPGEF3, OR7A15P, GARIN5B, ABCD1P3, PNLIPP1, OR9Q2, PAPLN, RP11-689E3.2, TMEM132C, FAM74A4, CICP27, SYNPO2, EXD3, SCARF1, MAP2K6, ABCD1P4, KCNH3, FABP5P1, TNFRSF8, SGK2,
TSGA13, RP11-566K19.12, KIN, ANKK1, PRSS27, AC092718.1, SLC7A13, CSDC2, CDH15, RP3-344J20.3, ZNF157, AC018442.1, FMO1, CYCSP23, EEF1GP3, KCNB2, RP11-758M4.3, RP11-555K2.2, CR769776.3, CEACAMP4, CUX2P1, RP11-155N3.4, SLC17A6, RP11-347C12.3, DCDC2B,
RP11-81M19.3, FAM166AP6, OR1E2, STOML1, IGKV1OR2-11, IGKV1OR2-9, ADAD1P2, RP11-307N16.7, CHST13, SIGLEC31P, CCM2L, FXYD6P3, RP11-70K10.2, CICP1, AC062022.1, SLC5A10, RP1-249C1.1, OR6K5P, RP6-149D17.1, OR4R2P, CICP20, AC011998.2, AC073135.8, CICP6, AC096582.8,
SEPTIN14P19, UGT1A11P, OR2J1, ZNF402P, FAM90A16, UBTFL7, CTAGE16P, AMD1P4, RP11-513D4.1, IGLVV-66, SLC20A1P2, IMP3P2, GS1-541M1.2, TIMM9P3, RP1-172N19.1, RP11-185H22.1, FABP5P6, CTD-2342I9.1, AC009238.6, NDUFB4P9, AC114755.3, RPSAP67, RP5-1046G13.2, HSH2D, RP5-859I17.3,
RP11-583F24.7, CTB-23I7.3, SRGNP1, RP13-77O11.11, CCL23, INSL3, RP11-156F23.2, PHB1P7, B3GALNT1P1, SLC9B1P3, PDE1B, RP11-505K1.1, TRPC6P1, RP11-402L1.12, IGLVIV-66-1, RP1-263J7.2, OR4R1P, RP6-166C19.22, MTND3P2, PHB1P20, NBPF7P, IGLV3-2, SPIB, AC004129.7, RP11-592H6.3,
BMP10, GMCL2, PRAMEF12, RP11-510P12.1, SF3A3P2, TEX26, AMHR2, ABI3, MRPS16P1, WBP2P1, RP11-231E6.3, RP11-222O23.1, CTD-2108O9.4, RP11-790J24.2, RP1-321E8.4, CNDP1, RPL35AP32, AC006390.4, CDC50CP, SRPK2P1, RP4-555N2.4, CTBP2P7, RP11-386I23.1, OR2L9P, RPL12P14,
FAM3B, MTHFD2P5, CLBA1, CTD-2022H16.1, TMCC1P1, ZNF774, RP11-403I13.10, ADH5P2, SCG5, PRAMEF35P, AC005741.2, RP11-766F14.2, NYNRIN, OR4D10, NEPNP, AC005730.2, SSX8P, AC005178.1, TPTE2P6, OR4T1P, RP5-905H7.10, SLC20A1P3, RP11-704M14.2, CLDN34, IL25,
RP11-776A13.2, AP000867.14, ODF4, LYPD6B, RP11-399F4.1, RP11-265D19.8, OR5K4, LYPLA2P3, HES5, RP11-529A4.7, OR10Q1, RP11-321E2.7, HCG9P5, ABCD1P5, OR51A5P, ATXN3L, NOL4, RP11-19J5.1, SLC22A25, RP11-313C15.2, TMEM132E, OR7E29P, RP4-799G3.2, RP11-674E16.1, MROH2A,
HOMER2P2, RP3-382I10.3, CDRT15P2, PDE6A, AC103563.2, ST13P16, CICP9, RP11-325K19.3, RPL7P49, GKN2, RPL12P31, RP13-228J13.9, PRPH2, RP11-989E6.13, SLC9B1P4, RP11-466J24.1, IGHVII-43-1D, PRAMEF30P, CICP24, RP11-340I6.5, BTF3P15, PDCL2, RP11-227H15.7, RP11-528A4.3, IL27,
PPP1R1A, KIRREL2, FGD2, CD200, RP11-23J9.3, RAB28P1, TAS2R38, MYH11, SCN2B, RP11-723O4.6, RPL23AP52, KLHL17, LIMS2, HMGN2P21, EXTL3, LMOD1, TLCD2, NTRK3, CTSLP8, HSPA8P13, CTD-2571E19.3, AC079395.1, VDAC1P4, CTD-2290C23.2, BOC,
CH17-13I23.1, TMEM82, DTNBP1, NPAS4, MRPS17P1, RHBG, CTD-2060F24.1, NTAN1P3, SIGLEC1, SLC22A14, FER1L6, SHROOM4, ABCA8, PNMA6B, IGHV3OR15-7, DIAPH1, S1PR1, RP11-89K10.2, FAM153CP, ABCD1P2, IGBP1P4, AC011380.8, CASQ2, LRRN4CL, KRT35,
AKAP17BP, KCNK5, PPP1R12B, CD4, RP4-673D20.3, MYCBPAP, PRPF40B, OR13Z2P, PPP2R2B, FOXO1B, RP11-640N20.6, GS1-388B5.3, CBX7, SLC27A1, TEKT5, RP11-92C4.4, NOTCH4, SCN8A, RP11-83M16.4, TMEM130, RP11-293B7.1, NELL2, RP11-320P11.1, OR2W2P, RANGRF

Transcription factor: TSHZ2 (teashirt zinc finger homeobox 2)
